conduct disorder
Danio rerio, Alliance of Genome Resources disease annotations

A specific developmental disorder marked by a pattern of repetitive behavior wherein the rights of others or social norms are violated.

Identifier: DOID:12995
Synonyms: behavior disorder; conduct disorders
Parent terms: is a Attention Deficit and Disruptive Behavior Disorders
Evidence codes: IEA electronic annotation

Associated genes (6):
- drd4a (dopamine receptor D4a): implicated via orthology, IEA based on DRD4 (Hsa)
- ar (androgen receptor): implicated via orthology, IEA based on AR (Hsa)
- htr1b (5-hydroxytryptamine receptor 1B): implicated via orthology, IEA based on HTR1B (Hsa)
- drd4-rs (dopamine receptor D4 related sequence): implicated via orthology, IEA based on DRD4 (Hsa)
- drd4b (dopamine receptor D4b): implicated via orthology, IEA based on DRD4 (Hsa)
- acp1 (acid phosphatase 1): implicated via orthology, IEA based on ACP1 (Hsa)
